Relations of Homo sapiens RNF207 in curated interaction databases, through Pathway Commons

RNF207 interacts with DNAJA1 (BioGRID) [PMID 25281747]; HSPA1A (BioGRID) [PMID 25281747]; HSPA1B (BioGRID) [PMID 25281747]; HSPA7 (BioGRID) [PMID 25281747]; HSPA8 (BioGRID) [PMID 25281747]; KCNH2 (BioGRID) [PMID 25281747, 34634443]; UBE2D1 (BioGRID) [PMID 34634443].